# respiratory system disease

Organism: Homo sapiens
Source: DISEASES (Jensen lab), experiments channel; confidence from 1 to 5
Further genes annotated only to more specific terms: 2041

A disease of anatomical entity that located in the respiratory system which extends from the nasal sinuses to the diaphragm.

Genes annotated directly (2):
- AEBP2 (AE binding protein 2): confidence 1, TIGA
- PLEKHA5 (pleckstrin homology domain containing A5): confidence 1, TIGA

Identifier: DOID:1579
Synonyms: respiratory disease; respiratory system diseases
Parent terms: is a thoracic disease
Child terms with annotated genes: lower respiratory tract disease (1582); respiratory allergy (559); influenza (71); Respiratory Tract Neoplasms (401); Respiration Disorders (7); Respiratory Tract Infections (550); upper respiratory tract disease (630)
